cellular response to ammonium ion
Drosophila melanogaster, Gene Ontology annotations

Any process that results in a change in state or activity of a cell (in terms of movement, secretion, enzyme production, gene expression, etc.) as a result of an ammonium stimulus.

Identifier: GO:0071242
Synonyms: cellular response to ammonia
Parent terms: is a response to ammonium ion; is a cellular response to nitrogen compound
Aspect: biological process
Evidence codes: IDA direct assay; IMP mutant phenotype

Genes annotated directly (3):
- Rh50 (Rh50): involved in, IMP PMID:34111404
- Amt (Ammonium transporter): involved in, IMP PMID:25412082; IMP PMID:34111404
- Ir92a (Ionotropic receptor 92a): involved in, IDA PMID:23509267
